# spermidine catabolic process

Organism: Gallus gallus
Source: Gene Ontology annotations
Aspect: biological process
Evidence codes: IBA biological aspect of ancestor; IEA electronic annotation

The chemical reactions and pathways resulting in the breakdown of spermidine, N-(3-aminopropyl)-1,4-diaminobutane.

Genes annotated directly (1):
- PAOX (polyamine oxidase): involved in, IBA; IEA

Identifier: GO:0046203
Synonyms: spermidine breakdown; spermidine catabolism; spermidine degradation
Parent terms: is a polyamine catabolic process; is a spermidine metabolic process
